amyloid-beta formation
Drosophila melanogaster, Gene Ontology annotations

The generation of amyloid-beta by cleavage of the amyloid precursor protein (APP).

Identifier: GO:0034205
Synonyms: beta-amyloid formation; beta-amyloid polypeptide formation from amyloid precursor protein; beta-amyloid polypeptide formation from APP
Parent terms: is a amyloid precursor protein catabolic process; is a amyloid-beta metabolic process
Aspect: biological process
Evidence codes: IBA biological aspect of ancestor; IDA direct assay; IMP mutant phenotype

Genes annotated directly (4):
- aph-1 (anterior pharynx defective 1): involved in, IMP PMID:12110170; IDA PMID:20421416; IBA
- Nct (Nicastrin): involved in, IMP PMID:12110170; IDA PMID:20421416
- pen-2 (presenilin enhancer): involved in, IMP PMID:12110170; IDA PMID:20421416
- Psn (Presenilin): involved in, IMP PMID:12110170; IDA PMID:20421416; IBA
